Human poliovirus 1 strain Sabin: curated Gene Ontology annotations
Source: UniProt-GOA
Evidence codes: ISS sequence or structural similarity

ribonucleoside triphosphate phosphatase activity (molecular function, GO:0017111)
- P03301 (Genome polyprotein): enables, ISS

host cell cytoplasm (cellular component, GO:0030430)
- P03301: located in, ISS

host cell nucleus (cellular component, GO:0042025)
- P03301: located in, ISS

positive stranded viral RNA replication (biological process, GO:0039690)
- P03301: involved in, ISS

symbiont-mediated activation of host autophagy (biological process, GO:0039520)
- P03301: involved in, ISS

symbiont-mediated suppression of host mRNA export from nucleus (biological process, GO:0039522)
- P03301: involved in, ISS

symbiont-mediated suppression of host translation initiation (biological process, GO:0039606)
- P03301: involved in, ISS
